Organism: Homo sapiens
Source: miEAA, NPInter mature

microRNAs (30):
hsa-miR-1207-3p hsa-miR-1245a hsa-miR-1282 hsa-miR-136-3p hsa-miR-141-3p hsa-miR-181a-3p hsa-miR-181b-5p hsa-miR-181c-3p hsa-miR-181d-5p hsa-miR-200a-3p hsa-miR-2861 hsa-miR-29a-3p hsa-miR-3127-5p hsa-miR-3140-3p hsa-miR-3145-3p hsa-miR-3161 hsa-miR-330-3p hsa-miR-342-3p hsa-miR-378a-3p hsa-miR-378c hsa-miR-410-3p hsa-miR-422a hsa-miR-4302 hsa-miR-4326 hsa-miR-485-3p
hsa-miR-509-3-5p hsa-miR-512-3p hsa-miR-573 hsa-miR-577 hsa-miR-648

microRNA set: FAM149A
